carcass
Homo sapiens, Harmonizome dataset TISSUES Text-mining Tissue Protein Expression Evidence Scores

A dead body. (BRENDA Tissue and Enzyme Source Ontology, BTO_0001965)

Set type: tissue
Association: protein-tissue associations from automated text-mining of biomedical literature
Measurement: association by text-mining

Genes (488):
HLA-A, NOTCH1, GH1, INS, ELOVL2, CAST, NCAPG, IGF1, RDH11, IFI30, MSTN, LEP, STX2, SUMF2, ST8SIA2, HLA-E, CSN1S1, SCD, CAPN2, LPL, LCORL, CAPN1, MC4R, KNL1, ALB,
MB, STX1A, TRDN, IGF2, LAX1, CREG1, RNF34, CHCHD7, IDH2, FASN, MGAM, UBTF, FABP4, PHB2, PER1, ASB3, MSLNL, PER2, ERAS, GGA2, FBXL20, GHR, RBM42, TTN, PRKAG3,
CFL1, CST11, ACLY, HLA-B, RNF103, CAPN3, R3HDM1, DGAT1, G6PD, DHX38, GGA1, ATP6V1D, CCDC158, GCG, NOL4, ARSI, RYR1, ERGIC1, GHRH, TNNT2, RPTOR, HLA-C, ABO, SNRPF, MEG3,
NEB, CRX, MAGEF1, MYF6, INPP5K, PRNP, PMCH, ZDHHC5, FAF2, PLAG1, GPR15, LHB, AKR7A2, FBF1, OR4Q3, IGFBP3, CACNA2D1, ESD, GNRH1, PIF1, IVD, ACAN, CABIN1, CTSB, BCO2,
UCP2, ELL, TH, COQ8B, DSEL, MCM8, FGF7, MYPN, HHAT, LAMB1, TSPAN32, IARS2, DCD, IGFBP2, SREBF1, RAB3D, TCAP, PRG4, CTSS, CTSF, FRY, TAPT1, MYH1, PDE1B, MYOG,
PDSS1, GOT2, ASIC5, YIPF7, USP7, CS, HLA-DRB4, SARS1, PGRMC1, SERPINI2, CAPZB, FBXO17, CAPN6, HLA-DRB1, ELP3, MYOD1, NCOA1, TF, DPH5, OR6C3, SLC35E2B, ACHE, POMC, SLC25A19, REXO2,
PSIP1, MYH6, ALPP, INPP5F, FAT1, ACACA, XKR4, SLC7A11, MBD1, LIPE, ATP6V1F, ALPG, ALPL, PIK3C2A, BCHE, TNFRSF21, CD79A, MED24, STX1B, HSD11B2, CHRFAM7A, ZNF215, WDR11, UBE2K, ADRB3,
TSPAN31, HP, SLC10A2, TBX1, HNF4G, HLA-DQB3, STAB2, HPR, CTNNBIP1, PHKA2, GOT1, FAT2, ZFP62, HNRNPH3, IDH1, GGA3, VCAN, GNG3, NPY, LMNA, BEST3, USH1G, GIMAP2, MCEE, SLC27A1,
ALG12, ARPP21, ZMAT3, OR2H2, UCP3, IFITM2, ITGA2, ABCF1, TRIM54, GHRL, VIPAS39, DIABLO, CAB39L, PRIMA1, TNF, ZC3H12D, SDR16C5, TBCA, YIF1B, CRLF1, CHIA, RBP7, ACKR5, RGMB, BRI3BP,
GREM2, GPR83, MYF5, PPARGC1A, WDR20, MRPL39, MYH3, TSPO, MPIG6B, AMELY, TADA3, CMYA5, PRKAB2, TG, TCERG1, SERP2, MGP, CTSZ, PER3, IGF1R, HS6ST3, AKIRIN2, BPHL, ZFYVE1, IL2RA,
FRRS1L, COL16A1, MAP2K6, ARRDC3, ALLC, HDX, AZGP1, PPARG, TBC1D1, DNAH8, HLA-DRB5, REN, FSCN1, HAT1, OMD, PYGB, PYGL, TRPC4AP, AMPD1, UBL5, TBPL1, PYGM, TRIM55, MUC7, CAGE1,
GPX4, STX12, ADCK2, CD34, NDUFB9, SLC17A5, GYPE, ZNF92, FGFBP2, OLFM3, LEPR, SAMD8, MMP3, NAA20, FTO, SCAND1, CFHR1, SELENOO, BCO1, ADRB2, HSFX1, HSFX2, RAB4B, NSUN5, GPX5,
DCXR, TAC1, PFN2, TBCC, HMGA2, AMELX, ASPH, CLNK, ACSS1, MANBA, EPB41L1, RIMS3, CSPP1, PFAS, MFF, GPX1, CAT, DIO3, FN1, LAP3, SUCLG1, ARHGEF1, SETD1A, RPAIN, ANKLE1,
NES, TEF, RALGAPA1, GSAP, PKM, SH3BP5, DLK1, GPX3, ACTB, F2, RPS20, KCTD5, ECI1, RPS29, CORT, CELA3B, CAP1, GPAM, SLC39A7, PSMC1, MSRB3, CTSL, EXTL2, IFI6, SLC50A1,
C1orf167, ADRB1, PNPLA2, RSPH1, ACTG1, RPLP0, AVPR2, MDH1, KAT6B, PTGFRN, RPS6KB2, BBOX1, AGPAT1, NT5C2, TPRG1L, OPTN, HMCN1, F8, PIGY, COX6CP4, OR5AC2, PCDH19, TBP, PSMD13, LDB2,
GHSR, APEX2, PCCB, OTOA, TNC, CHMP2A, ST7, RPLP2, MC3R, PSMA5, SAA1, CCT3, MMD, PTBP2, MDH2, ADAMTS18, COPB1, RPL27, PRRC2A, TNNI3, CSRP1, KCNA3, MAEA, NUP88, INPP5E,
HLA-DMA, AATF, STYK1, EXTL1, ENOX2, SHE, HBD, NOL9, MYDGF, TGM4, EIF3K, SERPINA6, CSRP3, SHB, MAP9, GGT1, NPTXR, FICD, GUCA2A, UNC45B, WARS1, CFD, FUT2, SMAD1, GSTO2,
CACNA1C, SIK3, RPL19, THRB, UBA52, RFX4, ABHD2, PKLR, CALCA, UQCRC1, MT1A, UXT, HFE, TNFRSF14, GNB1, CHM, NGEF, NAV2, TES, TPMT, FTH1, CDY2A, KCND3, HBA2, H1-1,
PLOD3, SRI, INPP5J, SLC25A29, NAT8, PGM1, ALAD, SOD2, TRIM29, BCAS3, PLG, SDCBP, GEN1, POLL, TOP3A, FBXO44, ADAM2, DYNLT1, LRRN1, RNF19A, OGN, MTRR, RLN3, SSRP1, PLIN2,
APCS, MEF2D, FCHSD2, SIX1, NOP2, PGM3, POU1F1, PRSS30P, ABCC10, MT1B, EHMT2, CTSD, SLC25A20
